Organism: Homo sapiens
Source: DisGeNET, all sources
Class: Finding

Score 0.1 to 0.3 (49):
- AARS1 (alanyl-tRNA synthetase 1)
- ATP6V1A (ATPase H+ transporting V1 subunit A)
- CACNA1A (calcium voltage-gated channel subunit alpha1 A)
- CACNA1B (calcium voltage-gated channel subunit alpha1 B)
- CLTC (clathrin heavy chain)
- DNM1 (dynamin 1)
- EEF1A2 (eukaryotic translation elongation factor 1 alpha 2)
- EGF (epidermal growth factor)
- FGF12 (fibroblast growth factor 12)
- GABRB2 (gamma-aminobutyric acid type A receptor subunit beta2)
- GABRG2 (gamma-aminobutyric acid type A receptor subunit gamma2)
- GRIN2A (glutamate ionotropic receptor NMDA type subunit 2A)
- GRIN2D (glutamate ionotropic receptor NMDA type subunit 2D)
- KCNA2 (potassium voltage-gated channel subfamily A member 2)
- KCNB1 (potassium voltage-gated channel subfamily B member 1)
- MARS1 (methionyl-tRNA synthetase 1)
- NTRK2 (neurotrophic receptor tyrosine kinase 2)
- PPP3CA (protein phosphatase 3 catalytic subunit alpha)
- SCN3A (sodium voltage-gated channel alpha subunit 3)
- SCN8A (sodium voltage-gated channel alpha subunit 8)
- SLC1A2 (solute carrier family 1 member 2)
- SPAST (spastin)
- STXBP1 (syntaxin binding protein 1)
- YWHAG (tyrosine 3-monooxygenase/tryptophan 5-monooxygenase activation protein gamma)
- AP3B2 (adaptor related protein complex 3 subunit beta 2)
- SYNGAP1 (synaptic Ras GTPase activating protein 1)
- SYNJ1 (synaptojanin 1)
- TFG (trafficking from ER to golgi regulator)
- CNKSR2 (connector enhancer of kinase suppressor of Ras 2)
- TRAK1 (trafficking kinesin protein 1)
- SZT2 (SZT2 subunit of KICSTOR complex)
- RAB3GAP2 (RAB3 GTPase activating non-catalytic protein subunit 2)
- PARS2 (prolyl-tRNA synthetase 2, mitochondrial)
- NECAP1 (NECAP endocytosis associated 1)
- CYFIP2 (cytoplasmic FMR1 interacting protein 2)
- OSTM1 (osteoclastogenesis associated transmembrane protein 1)
- ACTL6B (actin like 6B)
- ZFR (zinc finger RNA binding protein)
- WWOX (WW domain containing oxidoreductase)
- CNNM2 (cyclin and CBS domain divalent metal cation transport mediator 2)
- SLC30A10 (solute carrier family 30 member 10)
- ARV1 (ARV1 fatty acid homeostasis modulator)
- UBA5 (ubiquitin like modifier activating enzyme 5)
- DHDDS (dehydrodolichyl diphosphate synthase subunit)
- PGAP1 (post-GPI attachment to proteins inositol deacylase 1)
- NUS1 (NUS1 dehydrodolichyl diphosphate synthase subunit)
- FCSK (fucose kinase)
- SLC13A5 (solute carrier family 13 member 5)
- HCN1 (hyperpolarization activated cyclic nucleotide gated potassium channel 1)

Disease: Abnormal myelination
UMLS: C1857704
